Gene list: emphysema
Species: Homo sapiens
Database: Harmonizome dataset GeneRIF Biological Term Annotations
Description: A subcategory of chronic obstructive pulmonary disease (COPD). It occurs in people who smoke and suffer from chronic bronchitis. It is characterized by inflation of the alveoli, alveolar wall damage, and reduction in the number of alveoli, resulting in difficulty breathing. (Experimental Factor Ontology, EFO_0000464)
Set type: biological term
Association: gene-biological term associations from literature-supported statements describing functions of genes
Measurement: association by literature curation

Genes (78):
- TNFRSF10B (TNF receptor superfamily member 10b)
- CX3CR1 (C-X3-C motif chemokine receptor 1)
- CTSL (cathepsin L)
- MIR34C (microRNA 34c)
- MMP9 (matrix metallopeptidase 9)
- PPARG (peroxisome proliferator activated receptor gamma)
- TNFRSF10C (TNF receptor superfamily member 10c)
- FGFR2 (fibroblast growth factor receptor 2)
- SERPINA1 (serpin family A member 1)
- RORA (RAR related orphan receptor A)
- TYROBP (transmembrane immune signaling adaptor TYROBP)
- AMOTL1 (angiomotin like 1)
- TGFB1 (transforming growth factor beta 1)
- APOM (apolipoprotein M)
- VEGFA (vascular endothelial growth factor A)
- FBN1 (fibrillin 1)
- FGF7 (fibroblast growth factor 7)
- PCNA (proliferating cell nuclear antigen)
- PTGS2 (prostaglandin-endoperoxide synthase 2)
- TNF (tumor necrosis factor)
- MMP14 (matrix metallopeptidase 14)
- TLR4 (toll like receptor 4)
- IFNG (interferon gamma)
- TNFSF11 (TNF superfamily member 11)
- HIF1A (hypoxia inducible factor 1 subunit alpha)
- SFTPD (surfactant protein D)
- EGR1 (early growth response 1)
- IL16 (interleukin 16)
- IL17A (interleukin 17A)
- JUN (Jun proto-oncogene, AP-1 transcription factor subunit)
- MMP1 (matrix metallopeptidase 1)
- FGF2 (fibroblast growth factor 2)
- CLPTM1L (CLPTM1 like)
- MMP2 (matrix metallopeptidase 2)
- CCL5 (C-C motif chemokine ligand 5)
- ITGB6 (integrin subunit beta 6)
- GSTM1 (glutathione S-transferase mu 1)
- CDKN2A (cyclin dependent kinase inhibitor 2A)
- IL15 (interleukin 15)
- FUT8 (fucosyltransferase 8)
- RAP1A (RAP1A, member of RAS oncogene family)
- HGF (hepatocyte growth factor)
- CHRNA3 (cholinergic receptor nicotinic alpha 3 subunit)
- TNFRSF10A (TNF receptor superfamily member 10a)
- ELANE (elastase, neutrophil expressed)
- MMP12 (matrix metallopeptidase 12)
- TERT (telomerase reverse transcriptase)
- SIRT1 (sirtuin 1)
- TNFRSF11A (TNF receptor superfamily member 11a)
- SOD3 (superoxide dismutase 3)
- CFTR (CF transmembrane conductance regulator)
- CHI3L1 (chitinase 3 like 1)
- SPP1 (secreted phosphoprotein 1)
- TNFRSF11B (TNF receptor superfamily member 11b)
- MET (MET proto-oncogene, receptor tyrosine kinase)
- CTSG (cathepsin G)
- CXCL8 (C-X-C motif chemokine ligand 8)
- NREP (neuronal regeneration related protein)
- SERPINE2 (serpin family E member 2)
- GC (GC vitamin D binding protein)
- AIMP1 (aminoacyl tRNA synthetase complex interacting multifunctional protein 1)
- PRTN3 (proteinase 3)
- GSTP1 (glutathione S-transferase pi 1)
- TP53 (tumor protein p53)
- CHRNA5 (cholinergic receptor nicotinic alpha 5 subunit)
- MCAM (melanoma cell adhesion molecule)
- CTSS (cathepsin S)
- TREM2 (triggering receptor expressed on myeloid cells 2)
- BICD1 (BICD cargo adaptor 1)
- EGF (epidermal growth factor)
- BAX (BCL2 associated X, apoptosis regulator)
- AGER (advanced glycosylation end-product specific receptor)
- GSTT1 (glutathione S-transferase theta 1)
- EPHX1 (epoxide hydrolase 1)
- IL1RN (interleukin 1 receptor antagonist)
- CYBB (cytochrome b-245 beta chain)
- PTMA (prothymosin alpha)
- ADAM10 (ADAM metallopeptidase domain 10)
